ZBED5 (zinc finger BED-type containing 5)
Homo sapiens, ChEA3 tissue library, lung

Content: genes co-expressed with the factor in samples of this tissue

Co-expressed genes (300):
TIA1, AHSA2P, RBM26, CREBZF, HERC2P9, HERC2P2, SREK1, MBTD1, DMTF1, CCNT2, CCDC14, ZDHHC17, LUC7L3, HNRNPH1, PTBP2, BP-21264C1.1, ZNF33A, N4BP2L2, RCOR3, TTC14, GOLGA8B, ZNF518A, ICE2, ZNF248, WDR11,
SRSF11, CD46, NSUN5P1, YTHDC2, BMS1P1, PCMTD2, GOLGA6L4, SRSF6, ZNF33B, ZNF514, AOPEP, MZF1, TRIM52, PDE8B, MTERF2, ABCA5, SLTM, SNX18P3, NPIPB9, GEN1, VPS13A, CYTH2, DDX17, UPF3A, FAR1,
WASH5P, C2CD5, TARBP1, ZNF224, ENOSF1, NFAT5, DENND11, MCOLN3, ULK2, ANGEL2, AGAP4, ZNF780B, NBEA, CDK5RAP3, PBX1, GOLGA6L9, BX004987.1, TRPM7, ZNF280D, TMEM161B, ANKRD20A5P, STAG3L5P, MTUS1, DPY19L3, PAN2,
SLCO1C1, SMAD2, ZNF337, ADAMTS10, ETNK1, SLC22A5, FNBP4, NAPEPLD, VEZT, SYT15, EHBP1, GOLGA8N, RP11-241F15.1, CEP95, NKTR, MLLT10, ARGLU1, CLASP2, PAXBP1, ZNF84, ZNF658B, TTLL3, RBM6, LDHAL6B, TXLNGY,
HECTD2, PLCH1, SLC25A27, PILRB, SLC12A2, FBXO11, SNX18P12, MDM4, ZNF621, LRRC37A2, MTMR10, ANKRD18A, RBM5, AGAP6, AC004022.8, ST6GAL2, RPL6P7, SMC6, AKR1C2, KRIT1, ZNF507, KYNU, PRP4K, ZMYM2, ABCC2,
CTD-2146O16.1, RNF43, AP000769.1, GABRE, ZNF207, LHX4, MYO15B, SANBR, MYEF2, TAS2R20, NTRK3, ZNF326, PUM2, BMS1P22, HP1BP3, LRRC37BP1, RP11-367O10.1, NEIL1, AC073109.2, RAVER2, SENP6, RP11-357E16.1, GABBR1, VPS54, TAS2R3,
RAB11FIP1P1, CNTNAP3B, ZNF189, SMG1, DNHD1, GPR135, ZNF195, ANKRD18B, PNISR, NR2C1, LUC7L, VMP1, RBM25, NPHP3, SECISBP2, GPCPD1, GOLGA8A, GOLGA8J, BEND7, NDUFB4P2, HEATR5B, NRDE2, ZNG1A, NBPF11, NBPF22P,
NDUFS5P1, KIDINS220, UBP1, LIMD1, LRRC37A4P, PRPF39, AKR1C1, TRPV1, ZBTB37, IL11RA, COX11, RBM17P2, NAIP, LENG8, TMEM260, TBC1D8, SF3B1, TRPC1, PHKA2, CPLANE1, REEP1, ZNF780A, FSD1L, RP11-470B22.1, KANSL1,
WASH6P, RGPD6, OR13H1, USP34, CYP4F35P, ZFYVE16, FLVCR1, CDY5P, CDY9P, OGA, CEP290, RP11-949J7.8, CARD8, RNF103, POGZ, NDRG2, MON2, CCNL2, LONRF2, NR2C2, PCM1, ZRANB2, ORC2, ECHDC2, ZMYND11,
KANSL1L, CNTNAP3, NHLRC2, OGT, CTD-2571E19.3, ALG10B, PARD3, CPEB2, PPP4R3B, CASD1, NCOA3, HECTD4, SMG1P5, CSAD, NBPF12, NSMCE4A, PARP6, SLC22A3, RAB11FIP2, NAB1, NUTM2D, ZNF662, SPDYE16, PHF20L1, OR13K1P,
SLC25A29, AMY2B, TMEM41B, TNRC6A, ZNF37BP, SETMAR, NPIPA1, GSAP, BCRP3, DNM1, SCAND2P, ANKRD36, RP11-392E22.9, BKGD, DMXL2, ANAPC5, DPY19L4, MPDZ, ZKSCAN8, CLK4, RP11-274J7.3, ABI2, VANGL2, PSMD10P1, HPS4,
DUXAP9, BTAF1, CIRBP, ATAD2B, GSTM2, VPS13C, ZBTB40, TAS2R50, POLI, TMEM65, ZC3H11A, PDE8A, TAS2R19, CCDC66, ZMAT1, RALGPS1, SF3A3P1, SLFNL1, PON1, AC018463.4, FBXL4, EPC1, PON2, RICTOR, ZNF181
